microRNA set: G-quadruplex RNA binding (GO:0002151)
Species: Mus musculus
Database: miEAA, GO Annotations indirect mature

microRNAs (16):
mmu-miR-125b-5p, mmu-miR-3074-5p, mmu-miR-1198-5p, mmu-miR-324-3p, mmu-miR-7b-5p, mmu-miR-362-3p, mmu-let-7a-5p, mmu-miR-17-5p, mmu-miR-717, mmu-let-7b-5p, mmu-miR-329-3p, mmu-miR-301b-3p, mmu-miR-370-3p, mmu-let-7c-5p, mmu-miR-615-5p, mmu-miR-383-5p
